Organism: Homo sapiens
Source: ChEA3 tissue library, urinary
Content: genes co-expressed with the factor in samples of this tissue

Co-expressed genes (300):
MEX3A, COL26A1, MAGED4B, KDM2B, STMN1, COL9A1, MARCKSL1, EFNB3, MDK, LYPD1, SPSB4, NASP, C20orf96, RCOR2, PDCD7, SSBP3, TCF7L1, BRSK1, ZCCHC3, IGDCC3, SEPTIN6, MFAP2, HOXD11, ADGRL1, CRIPTOP7,
SELENOV, PLEKHG2, YPEL1, NR2F1, TEAD2, B4GALNT4, RTF1, FBN3, ZNF423, HOXC4, PIANP, SMARCD1, ST8SIA2, HOXA5, HOXD10, SAMD11, AUTS2, USP42, MACROH2A2, GPR173, UPF3A, PLPPR3, KCNN1, CNTFR, UNCX,
IP6K2, IGF2BP2, PABPN1, ATAT1, BEX1, WT1, EHMT2, HOXC5, FGD1, ILF3, WASF3, SMO, UPF3B, RBM4, SLC32A1, PKDCC, PTOV1, BCL7A, FOXC2, BRD3, SLIT1, PLEKHG4B, NREP, LRRC4B, ROR2,
LUC7L, AKAP8L, SINHCAF, COL2A1, PNN, TTF1, NFATC4, RNF122, EVL, CBX2, COL13A1, EYA1, CPXM1, SSBP4, MSI1, UNC5C, CACHD1, CES5AP1, RTL5, REC8, EMID1, FAM171A2, TUBB2B, HOXC6, GDNF,
IL17RD, SIX2, GDF11, BMP7, CDH20, EFS, TMSB15A, TMEM216, ETV4, DPYSL4, ZSCAN1, EMILIN3, H1-10, ZMYM3, ARHGAP33, SRRT, SHD, ARGLU1, PPP2R3B, TRIM45, NNAT, KCNAB3, SAFB, NCAM1, JPH4,
DPP10, RAB34, ZBTB5, SHC2, PHF21B, SMARCD3, VANGL2, HOXB5, DNMT3A, NAP1L1, PSIP1, PAX2, RBBP6, RRP7BP, UBE2I, DGKK, SRF, HOXA3, SYNGAP1, ECEL1, RPS27P25, GPC3, HDAC2, SMARCA4, EIF3F,
PRR36, HNRNPA0, RBP1, CTXN1, ZNF48, GPX7, FUS, ID4, C1QTNF4, JUND, HOXD4, SOBP, ELAVL4, LUC7L3, APEX1, DBN1, ZMAT4, CNTNAP2, UNK, MEIS1, CECR2, ZNF663P, KMT5C, DLG4, KCNH2,
SIX5, BOD1, CCNB1IP1, ROBO2, CHRNA7, ATXN7L2, H2BW2, CENPV, MEST, SAMD1, LMX1B, PRRT2, RPL5, CCDC74B, RP11-1212A22.4, SOX12, MAMSTR, CITED1, INPP5F, HNRNPDL, IL11RA, NOVA1, TEKT3, SRSF12, SMARCE1,
SOX8, FGF17, RBM22, SALL4, ARID3A, PTMS, DISP3, AGER, ZNF300, ZNF3, ACIN1, ZNF286A, RBM10, TTC28, GNB3, DENND5B, LRRIQ1, TCF3, BAHCC1, COPG2, NDN, ITM2C, OSGEP, ZDHHC8BP, HOXD9,
CADM1, PATZ1, LPAR2, USP11, ID3, HMGB1, CBX1, SOX4, BCL9, MEOX1, HOXA2, DDAH2, AMPH, ZNF251, C2CD4C, PNMA8A, KHDRBS1, WDR86, HOXC9, CDH24, BMPER, SFPQ, DKKL1, BUD13, ADGRG2,
AKIRIN1, DPP6, MMP23B, SRSF3, TAF11, NGDN, GOLGA2P7, UBE2E3, CDO1, HNRNPM, CEP95, SMARCB1, RP11-524C21.1, TTC24, GABBR1, CHST10, PCED1A, SFSWAP, AC009336.19, CCDC8, KLHL14, HOXA10, HNRNPH3, CCDC88C, SOX11,
DVL2, ZBTB12, NPIPA1, INTS15, P3H4, HOXC10, PTK7, ING1, EIF3L, NARF, TMEM100, MXD3, CTCF, TCEAL5, NLGN2, NPAS4, WTAP, ZNF362, EWSR1, PCBP4, ANKRD11, APBA2, ITGA8, MNS1, CCDC136

Transcription factor: TGIF2 (TGFB induced factor homeobox 2)
